Organism: Homo sapiens
Source: Harmonizome dataset GeneRIF Biological Term Annotations
Set type: biological term
Association: gene-biological term associations from literature-supported statements describing functions of genes
Measurement: association by literature curation

Genes (7):
BRD4 CCL2 CDH1 CHI3L1 IL6 LOC643387 SNCA

Gene list: pid
